Organism: Danio rerio
Source: FishEnrichr library GO Biological Process GeneRIF Predicted zscore
Set type: genes predicted for the term from their co-expression with genes already linked to it

Genes (74):
atoh8 canx cbfb ccdc80 cebpa clu col12a1b creb3l2 ctsk ddit3 egfra entpd1 erbb2 fosl2 foxo1a fxyd3 fzd2 gadd45aa gadd45ab gna12a hoxb4a hspa5 hspg2 igf2b il4r.1
il6st insm1a irf3 jdp2b kitlga klf6a krt8 lbx2 lepa ltbp3 met mmp14a mmp14b mmp2 mmp25b mmp9 mpx myh10 myo1cb myo1ea ndel1a nes nme2b.1 optn pappa2
pdgfra pdgfrb piezo1 quob rab1ab runx1 scinlb scube3 sdc2 serpine1 smad1 socs3a sparc spi1b tbx2b tgfb1a tlr5a tnfrsf1a trib3 vcp vegfaa vwa2 wls xbp1

Gene set: protein folding in endoplasmic reticulum (GO:0034975)
